Cell type: Apoptotic cells, Spinal cord
Species: Homo sapiens
Database: singleCellBase
Papers: Characterization of Human iPSC-derived Spinal Motor Neurons by Single-cell RNA Sequencing
Tissue: Spinal cord

Markers, PMID 32380268 (2):
BAX, NGF
